Organism: Homo sapiens
Source: Orphanet rare diseases and associated genes

Associated genes (1):
- CNOT2 (CCR4-NOT transcription complex subunit 2): role in the phenotype, PMID:31145527

Disease: 12q15q21 microdeletion syndrome
Identifier: ORPHA:289513
Parent terms: is a Partial deletion of the long arm of chromosome 12 syndrome; is a Intellectual disability-nasal speech-craniofacial dysmorphism syndrome
